# Diamond-Blackfan anemia 12

Organism: Homo sapiens
Source: Alliance of Genome Resources disease annotations
Evidence codes: IAGP association of genotype and phenotype

A Diamond-Blackfan anemia that has material basis in heterozygous mutation in the RPL15 gene on chromosome 3p24.2.

Associated genes (1):
- RPL15 (ribosomal protein L15): implicated, IAGP

Identifier: DOID:0111882
Synonyms: DBA12; RPL15-RELATED CONDITION; RPL15-related Diamond-Blackfan anemia
Parent terms: is a autosomal dominant disease; is a Diamond-Blackfan anemia
